methyltransferase cap2 activity
Gallus gallus, Gene Ontology annotations

Catalysis of the reaction: a 5'-end (N(7)-methyl 5'-triphosphoguanosine)-(2'-O-methyl-ribonucleoside)-(ribonucleotide) in mRNA or snRNA + S-adenosyl-L-methionine = a 5'-end (N(7)-methyl 5'-triphosphoguanosine)-(2'-O-methyl-ribonucleoside)-(2'-O-methyl-ribonucleotide) in mRNA or snRNA + S-adenosyl-L-homocysteine + H+. This activity catalyzes the methylation of the ribose on the second transcribed nucleotide of mRNAs and snRNAs.

Identifier: GO:0120550
Synonyms: cap2-MTase activity
Parent terms: is a O-methyltransferase activity; is a RNA methyltransferase activity
Aspect: molecular function
Evidence codes: IEA electronic annotation

Genes annotated directly (1):
- CMTR2 (cap methyltransferase 2): enables, IEA
